Gene set: RNA polymerase II core promoter proximal region sequence-specific DNA binding (GO:0000978)
Species: Drosophila melanogaster
Database: FlyEnrichr library GO Molecular Function 2018
Set type: genes annotated to a Gene Ontology molecular function

Genes (91):
- Atf3 (Activating transcription factor 3)
- bcd (bicoid)
- bi (bifid)
- Boh1 (Buddy of Hmr 1)
- CG1024 (uncharacterized protein)
- CG10462 (uncharacterized protein)
- CG10543 (uncharacterized protein)
- CG10654 (uncharacterized protein)
- CG11398 (uncharacterized protein)
- CG11456 (uncharacterized protein)
- CG11906 (uncharacterized protein)
- CG12071 (uncharacterized protein)
- CG12299 (uncharacterized protein)
- CG1233 (uncharacterized protein)
- CG12769 (uncharacterized protein)
- CG14710 (uncharacterized protein)
- CG15269 (uncharacterized protein)
- CG1529 (uncharacterized protein)
- CG17803 (uncharacterized protein)
- CG18011 (uncharacterized protein)
- CG1965 (uncharacterized protein)
- CG2116 (uncharacterized protein)
- CG2120 (uncharacterized protein)
- CG2129 (uncharacterized protein)
- CG3032 (uncharacterized protein)
- CG30431 (uncharacterized protein)
- CG31224 (uncharacterized protein)
- CG31612 (uncharacterized protein)
- CG32767 (uncharacterized protein)
- CG3281 (uncharacterized protein)
- CG3407 (uncharacterized protein)
- CG34376 (uncharacterized protein)
- CG3847 (uncharacterized protein)
- CG43347 (uncharacterized protein)
- CG4360 (uncharacterized protein)
- CG4374 (uncharacterized protein)
- CG4424 (uncharacterized protein)
- CG4730 (uncharacterized protein)
- CG6689 (uncharacterized protein)
- CG6791 (uncharacterized protein)
- CG6813 (uncharacterized protein)
- CG7987 (uncharacterized protein)
- CG8478 (uncharacterized protein)
- CG9727 (uncharacterized protein)
- CG9932 (uncharacterized protein)
- da (daughterless)
- dati (datilografo)
- ewg (erect wing)
- GATAd (GATAd)
- GATAe (GATAe)
- grn (grain)
- Hr38 (Hormone receptor-like in 38)
- Hr39 (Hormone receptor-like in 39)
- Hr4 (Hormone receptor 4)
- hry (hairy)
- Hsf (Heat shock factor)
- indra (indra)
- Jra (Jun-related antigen)
- kay (kayak)
- kipf (kipferl)
- MED8 (Mediator complex subunit 8)
- nau (nautilus)
- Neu2 (Neuroectoderm-expressed 2)
- Nf-YC (Nuclear factor Y-box C)
- NFAT (NFAT nuclear factor)
- ova (ovaries absent)
- pb (proboscipedia)
- Pbp45 (PSEA-binding protein 45kD)
- Pbp49 (PSEA-binding protein 49kD)
- Pbp95 (PSEA-binding protein 95kD)
- pho (pleiohomeotic)
- phol (pleiohomeotic like)
- Plzf (Promyelocytic leukemia zinc finger)
- pnr (pannier)
- Ptx1 (Ptx1)
- Rfx (Rfx)
- sage (salivary gland-expressed bHLH)
- sim (single-minded)
- srp (serpent)
- Sry-beta (Serendipity beta)
- Sry-delta (Serendipity delta)
- Ssdp (Sequence-specific single-stranded DNA-binding protein)
- Tbp (TATA binding protein)
- Trf (TBP-related factor)
- Trf2 (TATA box binding protein-related factor 2)
- ttk (tramtrack)
- Utx (Utx histone demethylase)
- wor (worniu)
- zen (zerknullt)
- zf30C (zinc finger protein 30C)
- zfh2 (Zn finger homeodomain 2)
